Organism: Gallus gallus
Source: Gene Ontology annotations
Aspect: molecular function
Further genes annotated only to more specific terms: 1941
Evidence codes: IBA biological aspect of ancestor; IEA electronic annotation; ISS sequence or structural similarity; TAS traceable author statement

Genes annotated directly (5):
- CELF2 (CUGBP Elav-like family member 2): enables, TAS PMID:15226369; IEA
- SPRN: enables, IBA
- SAMHD1 (SAM and HD domain containing deoxynucleoside triphosphate triphosphohydrolase 1): enables, ISS
- YBX1 (Y-box binding protein 1): enables, IEA; IBA
- YBX3 (Y-box binding protein 3): enables, IEA; IBA

Genes annotated directly: enables, IEA (578):
FAN1 KRR1 CELF1 RBFOX1 A0A8V0ZV91 RBPMS2 SFPQ GPATCH2 SAFB CPEB3 HNRNPD A0A8V0YA33 DHX29 A0A8V0XM72 ZNF318 POLA1 REXO2 A0A8V0YP80 A0A8V0YC97 A0A8V0X2U1 SUGP1 DDX4 LOC112530621 RBM15 EEF1AKMT1
DDX47 ZFHX3 A0A8V0YJC3 ALYREF HNRNPA2B1 RBM3 BLM NOVA1 LOC420965 UPF3A AGO2 ERI3 NARS NIFK DHX57 ZNF385D A0A8V0X6Y3 K123 DDX49 NEIL1 TDRKH RBM27 RBFOX2 WDHD1 SRSF7
DICER1 HFM1 RBM45 RBM44 TCEA2 A0A8V0YLS2 A0A8V0XVL7 ZCCHC4 A0A8V0YBT5 RBM15B A0A8V0YHQ8 RBM38 UBE2R2L RPA1 POLDIP3 A0A8V0YHB8 MARF1 CHST4 G3BP2 ESRP2 CNOT7 RAB33A RBMXL1 NXF1 NCL
RBM23 RPP25L DDX25 TRMT2A CNOT4 SCAPER RPP25 MEX3D A0A8V1AAV0 SNRPC LOC121108097 RBM10 HNRNPR LARP7 GPATCH11 A0A8V0YDQ5 ZNF385C RBM48 C2H6orf52 RBM26 TIGD5 MATR3 A0A8V0YBS6 AGO1 EXOSC1
A0A8V0Y9X3 DDX6 ERI2 TDRD9 RBMS1 A0A8V0YLJ4 TOE1 TARDBP DDX24 A0A8V0Y8A7 LIN28B A0A8V0Y6P3 CPEB1 RBM43 A0A3Q2UC66 A0A8V0XDV3 A0A8V0YA94 RBM22 DARS DND1 A0A8V0X9I4 LIN28A A0A8V0Y5Q5 ERI1 POLN
SRSF4 A0A8V0YIS7 RBM47 RNPS1 BOLL LOC112531814 GPATCH3 POLD1 PINX1 PABPC4 CPSF7 DHX37 ANKRD17 ZCCHC2 A0A8V0XAE5 SCAF4 DNAJC21 ZCCHC10 SRSF6 TRNAU1AP LOC121107320 FUBP1 DAZAP1 CARHSP1 R3HDM4
RBM12 ZMAT2 PPIL4 ZFHX4 ENOX2 DDX42 RSFR ZRSR2 RNPC3 SNRPB2 MCM3AP EIF2S1 ZNF830 SUGP2 A0A8V0YHQ2 TRMT11 PTBP3 P81476 DHX36 CPEB2 AARS1 LARP6L PDCD11 A0A8V1A712 A0A8V0XP52
LOC101748706 SYNCRIP ENPP2 A0A8V0ZU19 DDX10 DDX31 PNO1 A0A8V0Y960 AEN A0A8V0YLW0 EIF4A3 TRA2A AGO3 A0A8V0YET1 POLE DDX1 ACIN1 ZRANB3 MEX3B REXO1 A0A8V0YBF1 CELF5 DHX34 ZMAT4 ZCCHC7
MTERF2 RBM25 RNASEH1 LOC107052288 IGF2BP3 TTC14 HNRNPKL TSEN2 A0A8V0YER3 RBM34 SRSF2 SREK1 RBM12B FUBP3 A0A8V0YIX1 HNRNPM RCAN2 SRSF5A A0A8V0XBZ3 LOC121110417 A0A8V0Y8C3 DNAJC17 A0A8V0XD43 CSTF2 LOC107050476
RBM41 TMEM63A A0A8V0YG67 SF3B4 CMTR1 DDX11 A0A8V0YE32 GRSF1 A0A8V0XMS8 PARN PABPC1 R3HDM1 EIF3G SYNJ1 RBPMS TNRC6C ELAVL1 SRSF7L A0A8V0Y6A7 A0A8V0Y419 NARS2 A0A8V0XIR6 LOC107050992 RBM18 EWSR1
DDB1 CSDC2 CNOT8 ZCCHC24 RALY HNRNPA0 RBM46 A0A8V0YNX5 PCBP4 RTEL1 GPKOW CSDE1 REXO4 A0A8V0Z6I0 FXR1 LOC101749377 ZCCHC11 A0A8V1A0P8 NR0B1 POGZ KHDRBS3 RBM11 DDX54 LOC107052718 R3HDM2
A0A8V0YSW6 LOC427010 HNRNPH1 A0A8V0XT67 CELF6 NELFE ASCC1 A0A8V0YLZ0 DHX40 DDX28 DDX3X RNASE6 ENPP3 BICC1 R3HCC1L LOC100859276 KHDRBS2 LOC121107541 A0A8V0YKU0 EXOG XRN2 LOC101748694 A0A8V0YNI9 DDX20 TIAL1
RRP7A TFIP11 SCAF8 BRAP ZNF407 PIWIL1 AGGF1 EXD3 A0A8V0X712 A0A8V0YAC2 IGF2BP2 ENPP1 CELF3 ENOX1 A0A8V0ZEE5 EXD1 TNRC6A SART3 CNBP HNRNPAB NONO U2SURP KHDRBS1 A0A8V0YIQ4 QKI
FANCM A0A8V0Y8W2 ZCRB1 NFX1 EXOSC2 SKIV2L2 PA2G4 AARSD1 DDX59 UHMK1 SRSF1 YTHDC2 A0A8V0XRP6 PTBP1 NCOA5 EIF4H SYNJ2 LOC420992 IGHMBP2 A0A8V0YA35 SRSF10 A0A8V0X0A7 SRSF3 NPM1 A0A8V0XW86
SRSF5 TCEA3 RBM7 SF3B3 RCAN3 SF3B6 A0A8V0YGL4 MSI1 NOL8 DDX46 SUPT6H DAZL A1CF DDX19 RBM20 ZCCHC6 ZCCHC8 A0A8V0XEW9 PPIE G3BP1 LOC121112994 NCBP2 TIA1 HTATSF1 SETD1A
HDLBP MYEF2 A0A8V0Z0X1 ISG20L2 LOC121109412 PUF60 LOC112532140 ENDOD1 LOC423693 A0A8V1AMD1 HEMK1 A0A8V0YN99 SSB RCAN1 A0A8V0YYC6 ZFR2 A0A8V0YCK7 A0A8V0YBP4 RBMS3 LOC121107539 AGO4 RBM24 FMR1 A0A8V0X900 A0A8V0WZG5
TSEN15 DDX5 ELAVL2 LOC124417894 POLR2I NEIL3 A0A8V0YEQ8 A0A8V0XFW7 LOC107052490 A0A8V0YEU5 ZNF346 POLQ A0A8V1A4Y7 DDX52 HNRNPK DDX51 NUP35 CHERP SF3A3 ESRP1 MTERF3 HNRNPA3 HNRNPDL SRSF11 HNRNPLL
PTBP2 RBMS2 A0A8V1ABY7 XRN1 SON NEIL2 AARS2 CPEB4 PPARGC1B DDX18 RBM14 A0A8V0XUQ8 EIF3B ARPP21 DHX30 A0A8V0YBU9 METTL4 TAF15 SLTM EIF4A2 EXOSC10 BRIP1 A0A8V0XZV9 A0A8V0ZUX4 NKRF
EIF4EBP3 CPSF6 ELAVL4 A0A8V0X993 A0A8V0YQY6 SRBD1 ASCC3 TTC31 DHX38 ZDBF2 PABPC1L RBM17 PSPC1 CPSF1 U2AF1 REV3L RAVER2 ALKBH8 A0A8V0YK73 RBBP6 A0A8V0YRF5 A0A3Q3A7P9 LARP4 DHX8 SKIV2L
A0A8V0YEY6 KDM5B RECQL5 GPATCH8 MTHFSD A0A8V0XSC3 SNRNP35 IGF2BP1 DDX21 EIF4B A0A8V0YJ53 RDM1 HELQ TCEA1 LOC422214 SLIRP ZNF385A TRA2B HNRNPA1 RBFOX3 A0A8V0ZY20 A0A3Q2UIC2 A0A8V0YEU7 TSN PPRC1
A0A3Q2UPW6 A0A8V0YK31 KHSRP MEX3A LOC107050768 RECQL A0A8V0ZP17 METTL5 RBM33 ZGPAT CELF4 PAN2 ZNF622 ZMAT3 CPSF4 PCBP2 LOC770705 A0A8V0YL38 GIN1 POLR3K PABPN1L RBM6 ZCCHC9 A0A3Q2U0F1 HNRNPH3
HIVEP3 AKAP1 DBF4B PPARGC1A DDX27 DHX15 HNRNPC MSI2 CIZ1 A0A8V1AI46 SAFB2 DDX55 DBF4 WBP4 EXD2 A0A8V0XUM8 A0A8V0YUR1 LEMD3 ENDOG DDX43 REXO5 DDX60 PNPT1 A0A8V1ADT8 A0A8V0YLT9
A0A8V0XX66 SNRNP200 R3HCC1 ZCCHC14 ZCCHC17 A0A8V0XSX5 A0A8V0YEX7 AKAP17A A0A8V0YHR3 DDX41 RBM19 A0A8V0XUB8 N6AMT1 PNLDC1 GPATCH1 A0A8V0Y547 PCBP3 LOC112530482 ZNF106 A0A8V0YBX1 ZNF385B WRN DHX33 DARS2 A0A8V0XMG4
DDX17 LOC107055329 A0A8V0YEL8

GO term: nucleic acid binding
Binding to a nucleic acid.
Identifier: GO:0003676
Parent terms: is a binding
Child terms with annotated genes: transcription regulatory region nucleic acid binding (853); DNA binding (1539); RNA binding (869); DNA/RNA hybrid binding (5); annealing activity (7)
